Organism: Homo sapiens
Source: Human Reference Atlas ASCT+B tables
Organ: liver

Protein markers (2):
CD4, TRAC

Cell type: CD4+T cell, liver
Located in: hepatic Lobule
